Gene set: Dengue 2 interactions with complement and coagulation cascades
Species: Homo sapiens
Database: Harmonizome dataset WikiPathways Pathways 2024
Link: https://www.wikipathways.org/pathways/WP3896.html
Set type: pathway
Association: protein-pathway associations from curated pathways
Measurement: association by literature curation

Genes (59):
- APOA2 (apolipoprotein A2)
- BDKRB1 (bradykinin receptor B1)
- C1QA (complement C1q A chain)
- C1QB (complement C1q B chain)
- C1QC (complement C1q C chain)
- C1R (complement C1r)
- C1S (complement C1s)
- C2 (complement C2)
- C3 (complement C3)
- C3AR1 (complement C3a receptor 1)
- C4B (complement C4B (Chido/Rodgers blood group))
- C5AR1 (complement C5a receptor 1)
- C6 (complement C6)
- C7 (complement C7)
- C8G (complement C8 gamma chain)
- C9 (complement C9)
- CD46 (CD46 molecule)
- CD55 (CD55 molecule (Cromer blood group))
- CFB (complement factor B)
- CFD (complement factor D)
- CFH (complement factor H)
- CFI (complement factor I)
- CLTC (clathrin heavy chain)
- CLU (clusterin)
- CPB2 (carboxypeptidase B2)
- CR1 (complement C3b/C4b receptor 1 (Knops blood group))
- CR2 (complement C3d receptor 2)
- F10 (coagulation factor X)
- F12 (coagulation factor XII)
- F13B (coagulation factor XIII B chain)
- F2 (coagulation factor II, thrombin)
- F2R (coagulation factor II thrombin receptor)
- F3 (coagulation factor III, tissue factor)
- F5 (coagulation factor V)
- F7 (coagulation factor VII)
- F8 (coagulation factor VIII)
- F9 (coagulation factor IX)
- FGB (fibrinogen beta chain)
- KLKB1 (kallikrein B1)
- KNG1 (kininogen 1)
- LMAN1 (lectin, mannose binding 1)
- MASP1 (MBL associated serine protease 1)
- MASP2 (MBL associated serine protease 2)
- PLAT (plasminogen activator, tissue type)
- PLAU (plasminogen activator, urokinase)
- PLAUR (plasminogen activator, urokinase receptor)
- PLG (plasminogen)
- PROC (protein C, inactivator of coagulation factors Va and VIIIa)
- PROS1 (protein S)
- SERPINA1 (serpin family A member 1)
- SERPINA5 (serpin family A member 5)
- SERPINC1 (serpin family C member 1)
- SERPIND1 (serpin family D member 1)
- SERPINE1 (serpin family E member 1)
- SERPINF2 (serpin family F member 2)
- SERPING1 (serpin family G member 1)
- TFPI (tissue factor pathway inhibitor)
- THBD (thrombomodulin)
- VWF (von Willebrand factor)
